Organism: Nakaseomyces glabratus CBS 138
Source: Gene Ontology annotations
Aspect: biological process
Evidence codes: IEA electronic annotation

Genes annotated directly (1):
- CAGL0D01716g: acts upstream of or within, IEA

Further genes annotated to more specific terms (6):
CAGL0C00473g, CAGL0K00605g, CAGL0L02629g, CAGL0H07535g, CAGL0D02244g, CAGL0K01815g

GO term: regulation of DNA replication
Any process that modulates the frequency, rate or extent of DNA replication.
Identifier: GO:0006275
Parent terms: is a regulation of DNA metabolic process
Regulates: regulates DNA replication
Child terms with annotated genes: negative regulation of DNA replication (2); positive regulation of DNA replication (5); regulation of DNA-templated DNA replication (6)
